Organism: Homo sapiens
Source: Harmonizome dataset GeneRIF Biological Term Annotations
Set type: biological term
Association: gene-biological term associations from literature-supported statements describing functions of genes
Measurement: association by literature curation

Genes (38):
ACE, ADRA2C, ADRB1, CACNA2D1, CAV3, CAVIN1, CAVIN4, CRP, DSP, EDN1, FKBP1B, GJA1, HCN4, HRC, IGF1, IL6, ITPR1, ITPR2, ITPR3, KCNA5, KCNE1, KCNH1, KCNH2, KCNJ2, KCNJ5,
KCNN2, KCNQ1, LMNA, MIR130A, MYOZ2, NOS1AP, PKP2, RBM20, RLN2, RYR2, SCN10A, SCN5A, TGFBR2

Set: arrhythmias
